Organism: Rattus norvegicus
Source: Rat Genome Database disease ontology annotations
Evidence codes: ISO sequence orthology

Genes annotated directly (1):
- Tlr7 (toll-like receptor 7): ISO from OMIM; ISO from ClinVar PMID:25741868

Disease: X-Linked immunodeficiency 74
A T cell deficiency characterized by severe respiratory insufficiency in response to infection with the COVID19 coronavirus and impaired signaling through the TLR7 pathway that has material basis in hemizygous mutation in the TLR7 gene on chromosome Xp22.2.
Identifier: DOID:0112063
Synonyms: COVID19-related immunodeficiency-74, X-linked; IMD74; Immunodeficiency 74; Immunodeficiency 74, COVID19-related; respiratory insufficiency due to SARS-CoV-2 viral infection; TLR7 deficiency
Parent terms: is a X-linked recessive disease; is a COVID-19; is a T cell deficiency
